Organism: Canis lupus familiaris
Source: Gene Ontology annotations
Aspect: molecular function
Evidence codes: IEA electronic annotation

Genes annotated directly (3):
- SCNN1G (sodium channel epithelial 1 subunit gamma): contributes to, IEA
- SCNN1B (sodium channel epithelial 1 subunit beta): contributes to, IEA
- SCNN1A (sodium channel epithelial 1 subunit alpha): contributes to, IEA

Genes annotated directly: enables, IEA (4):
- CNNM4 (cyclin and CBS domain divalent metal cation transport mediator 4)
- SLC12A3 (solute carrier family 12 member 3)
- SLC4A7 (solute carrier family 4 member 7)
- SLC4A8 (solute carrier family 4 member 8)

Further genes annotated to more specific terms (134):
TRPM5, SLC13A2, SLC24A2, A0A8I3MH80, SLC9A7, SCNN1D, ATP4A, SCN3B, A0A8I3MH62, SCN9A, GRIK3, SLC6A7, SLC10A4, SCN10A, SLC41A1, SLC9A4, SLC10A3, SCN3A, SLC23A1, TPC3, SLC8A1, SLC18A1, SLC5A10, MFSD2A, SLC24A5,
ATP1A2, SLC4A9, SLC12A2, SLC9C2, SLC5A7, SLC6A18, SLC6A3, SLC9A1, TRPV3, HCN3, SLC8B1, TPCN1, SLC5A3, SLC24A4, SLC9A2, SLC5A4, SCN1A, SCN2A, ATP1A1, SLC9A9, SLC24A1, SLC38A7, SLC4A10, SLC18A2, KCNK3,
SLC34A2, SLC9B2, SLC13A1, SLC6A6, LOC607647, CACNA1B, ASIC4, ASIC3, GRIK2, GRIK5, PKD2, SLC1A2, ASIC5, KCNK9, ASIC2, SCN7A, TPCN2, SLC6A5, SLC12A1, SLC1A6, SLC28A3, SLC5A12, SLC6A4, SLC6A15, SLC13A4,
SLC6A2, GRIN1, PKD2L1, SLC29A1, SLC5A5, SLC9A5, SLC6A20, SLC24A3, SLC10A6, SLC10A2, SLC10A1, SCN4A, SLC4A11, SLC9A8, SLC5A11, SLC1A7, ATP1A3, SLC1A3, SLC6A12, ATP12A, SLC13A5, ATP1B1, SLC9C1, SCN5A, SLC8A2,
SCN2B, SLC5A6, SLC9A3, SLC4A5, MCOLN1, SLC34A1, SCN8A, HCN1, SLC9A6, SLC4A4, SLC38A3, SLC20A1, SLC6A1, SLC34A3, SLC6A9, HCN4, ASIC1, SLC5A9, SLC1A1, SLC6A13, SLC38A2, HCN2, SLC13A3, MCOLN3, SLC5A8,
SLC8A3, SLC5A1, SCN11A, SLC6A8, CACNA1I, SLC6A11, SLC38A4, SLC6A14, SLC5A2

GO term: sodium ion transmembrane transporter activity
Enables the transfer of sodium ions (Na+) from one side of a membrane to the other.
Identifier: GO:0015081
Synonyms: sodium transporter activity
Parent terms: is a metal ion transmembrane transporter activity
Child terms with annotated genes: sodium channel activity (43); calcium:sodium antiporter activity (9); P-type sodium transporter activity (6); solute:sodium symporter activity (68); sodium:proton antiporter activity (13); magnesium:sodium antiporter activity (1); sodium,bicarbonate:chloride antiporter activity (2)
